# cytosolic ribosome

Organism: Aspergillus nidulans FGSC A4
Source: Gene Ontology annotations
Aspect: cellular component
Evidence codes: IBA biological aspect of ancestor; IEA electronic annotation

A ribosome located in the cytosol.

Genes annotated directly (6):
- ANIA_04315 (putative AAA family ATPase GCN20): located in, IEA
- ANIA_04087 (ribosomal 40S subunit protein S3): located in, IEA
- ANIA_02000 (ubiquitin): is active in, IBA
- hulA: is active in, IEA
- ANIA_04530 (putative translation factor pelota): is active in, IBA
- ANIA_04872 (ubiquitin-ribosomal 40S subunit protein S31 fusion protein): is active in, IBA

Further genes annotated to more specific terms (75):
ANIA_04916, rpl17, ANIA_06632, rps1, rpL3, ANIA_01013, ANIA_06679, rpp1, ANIA_02980, ANIA_05715, ANIA_02263, ANIA_02301, ANIA_08072, ANIA_06082, ANIA_05979, ANIA_06629, ANIA_01166, ANIA_04222, ANIA_04073, ANIA_06181, AN4452-2, ANIA_09465, ANIA_07003, ANIA_03706, ANIA_06500,
rps21, ANIA_04494, ANIA_00907, ANIA_01228, S10a, ANIA_04777, rps19, ANIA_10681, ANIA_09097, ANIA_11411, ANIA_05997, ANIA_05520, rps0, ANIA_01122, ANIA_04794, ANIA_04802, ANIA_11419, aspf8, ANIA_05800, ANIA_10130, ANIA_08705, ANIA_02238, ANIA_09468, ANIA_00278, rpl37,
ANIA_08704, ANIA_00570, rps23, ANIA_10416, ANIA_10740, cpcB, ANIA_06083, ANIA_05960, ANIA_00433, ANIA_07107, ANIA_07354, ANIA_00262, ANIA_02275, ANIA_00465, ANIA_00843, ANIA_00445, rpl16a, ANIA_04475, ANIA_03413, ANIA_02734, ANIA_04803, ANIA_05222, ANIA_08176, ANIA_04522, ANIA_08856

Identifier: GO:0022626
Parent terms: is a ribosome; part of cytosol
Child terms with annotated genes: cytosolic large ribosomal subunit (44); cytosolic small ribosomal subunit (32)
